Organism: Drosophila melanogaster
Source: Gene Ontology annotations
Aspect: biological process
Evidence codes: IDA direct assay; ISS sequence or structural similarity

Genes annotated directly (2):
- ihog (interference hedgehog): involved in, IDA PMID:31209108
- fipi (factor of interpulse interval): involved in, ISS

Further genes annotated to more specific terms (1):
- rhea (rhea)

GO term: homotypic cell-cell adhesion
The attachment of a cell to a second cell of the identical type via adhesion molecules.
Identifier: GO:0034109
Parent terms: is a cell-cell adhesion
Child terms with annotated genes: cardiac muscle cell-cardiac muscle cell adhesion (1)
